# ion transport (GO:0006811)

Organism: Caenorhabditis elegans
Source: WormEnrichr library GO Biological Process AutoRIF Predicted zscore
Set type: genes predicted for the term from their co-expression with genes already linked to it

Genes (200):
aat-5, abts-3, acy-1, aex-3, amt-3, apt-9, arcp-1, atgp-1, avr-14, B0198.3, bam-2, bug-1, C11E4.6, C26D10.6, C29H12.6, cab-1, cah-2, cah-6, camt-1, cca-1, ccb-1, cdka-1, ceh-18, cest-19, cha-1,
che-12, cka-2, ckr-2, cla-1, clh-2, clip-1, cmk-1, cpna-5, cutl-15, cutl-26, dgk-1, dgk-5, DH11.5, dlk-1, dmsr-1, dop-2, dop-5, dyc-1, dyn-1, egl-19, egl-2, egl-8, exc-7, exp-2, F10E7.9,
F21D12.3, F28E10.1, F31E3.2, F32B5.7, F42C5.9, F54E4.3, F54G2.1, feh-1, fmil-1, frm-3, frm-8, gar-2, gar-3, gbb-1, gbb-2, gfrl-1, glc-3, glr-5, gpcp-1, gpr-158, H01G02.3, H10E21.5, H11E01.3, hif-1, hlh-30,
ida-1, ilcr-1, inpp-1, inx-1, jip-1, jnk-1, jph-1, K05F1.6, K09F5.6, kcc-2, kcnl-1, kin-1, kin-2, kin-29, klp-4, klu-1, lad-2, lec-3, lev-10, lgc-39, lge-1, lim-9, lin-14, lin-2, madd-4,
marc-5, mec-1, mec-2, mfsd-6, mgl-3, mig-39, mpz-1, nca-2, ncx-4, nep-11, nep-21, nep-26, nhr-1, nlg-1, npr-2, nrsn-1, nrx-1, nssp-70, pde-1, pde-4, pdfr-1, pef-1, pghm-1, pitp-1, plc-1,
pll-1, plx-2, ptl-1, ptp-1, ptp-3, qui-1, rbf-1, rga-6, rgs-6, rhgf-1, rig-3, rpy-1, sad-1, saeg-1, seb-3, sem-4, shk-1, shl-1, sipa-1, slo-1, snf-11, sng-1, snt-1, snt-4, sol-1,
spv-1, sto-2, syd-1, T06F4.1, T12A7.2, T13H5.1, T23F2.2, T28D6.4, T28D6.5, tag-180, tax-6, tbc-16, tmc-1, tom-1, tpa-1, tpan-1, trk-1, twk-17, twk-43, tyra-3, unc-1, unc-10, unc-103, unc-104, unc-13,
unc-14, unc-17, unc-18, unc-2, unc-36, unc-41, unc-43, unc-47, unc-49, unc-53, unc-58, unc-7, unc-73, unc-77, unc-79, unc-80, unc-82, unc-9, W05H12.1, Y34B4A.4, Y64G10A.7, Y73F8A.5, ZC581.9, zfh-2, ZK265.7
